Organism: Mus musculus
Source: CellMarker 2.0
Tissue: Embryo
Condition: normal

Marker genes (4):
- Fgf10 (fibroblast growth factor 10): experiment (PMID 30787437)
- Lmx1b (LIM homeobox transcription factor 1 beta): experiment (PMID 30787437)
- Msx1 (msh homeobox 1): experiment (PMID 30787437)
- Wnt5a (WNT family member 5A): experiment (PMID 30787437)

Cell type: Limb mesenchymal cell, Embryo
Papers: The single-cell transcriptional landscape of mammalian organogenesis. Nature 2019 (PMID 30787437)
